Lung_Balko06_50genes
Homo sapiens, GeneSigDB

Table 2: Genes 1?50 of the 180-gene signature of EGFR TKI sensitivity

Tissue: Lung
Study organism: Human
Platform: affy_U133A
Source paper: PMID 17096850, Table21

Genes (50):
- RAB35 (RAB35, member RAS oncogene family)
- GJA1 (gap junction protein alpha 1)
- BAG1 (BAG cochaperone 1)
- ARL3 (ARF like GTPase 3)
- PIK3R3 (phosphoinositide-3-kinase regulatory subunit 3)
- PRKCI (protein kinase C iota)
- PDE4D (phosphodiesterase 4D)
- GPSM2 (G protein signaling modulator 2)
- INPP4B (inositol polyphosphate-4-phosphatase type II B)
- CAMK1 (calcium/calmodulin dependent protein kinase I)
- MDK (midkine)
- TGFBRAP1 (transforming growth factor beta receptor associated protein 1)
- P2RY2 (purinergic receptor P2Y2)
- GLRX2 (glutaredoxin 2)
- SQSTM1 (sequestosome 1)
- ARL5A (ARF like GTPase 5A)
- SNX1 (sorting nexin 1)
- RBFOX2 (RNA binding fox-1 homolog 2)
- PTK7 (protein tyrosine kinase 7 (inactive))
- STX2 (syntaxin 2)
- MST1R (macrophage stimulating 1 receptor)
- RARB (retinoic acid receptor beta)
- IPO7 (importin 7)
- RHOD (ras homolog family member D)
- GNB5 (G protein subunit beta 5)
- DPYSL2 (dihydropyrimidinase like 2)
- MAPRE2 (microtubule associated protein RP/EB family member 2)
- VDR (vitamin D receptor)
- IMPA1 (inositol monophosphatase 1)
- CAP1 (cyclase associated actin cytoskeleton regulatory protein 1)
- NPAS2 (neuronal PAS domain protein 2)
- ADORA2B (adenosine A2b receptor)
- TACSTD2 (tumor associated calcium signal transducer 2)
- GNG11 (G protein subunit gamma 11)
- PRDX4 (peroxiredoxin 4)
- TRAF5 (TNF receptor associated factor 5)
- LPAR2 (lysophosphatidic acid receptor 2)
- PDE4B (phosphodiesterase 4B)
- TNFRSF10B (TNF receptor superfamily member 10b)
- TXN (thioredoxin)
- EDN1 (endothelin 1)
- VEGFA (vascular endothelial growth factor A)
- GMIP (GEM interacting protein)
- ASB9 (ankyrin repeat and SOCS box containing 9)
- RHOQP2 (ras homolog family member Q pseudogene 2)
- NUDT11 (nudix hydrolase 11)
- ELMO1 (engulfment and cell motility 1)
- TNFSF9 (TNF superfamily member 9)
- NSMAF (neutral sphingomyelinase activation associated factor)
- TDP2 (tyrosyl-DNA phosphodiesterase 2)
